Gene set: GOBP_POSITIVE_REGULATION_OF_TOLL_LIKE_RECEPTOR_SIGNALING_PATHWAY
Species: Mus musculus
Database: MSigDB 2026.2.Mm, GO biological process
Description: positive regulation of toll-like receptor signaling pathway
Exact source: GO:0034123

Members (8):
- Akt1 (Akt serine/threonine kinase 1)
- Ccdc134 (coiled-coil domain containing 134)
- Gdi1 (GDP dissociation inhibitor 1)
- Hsp90b1 (heat shock protein 90, beta (Grp94), member 1)
- Lrch4 (leucine-rich repeats and calponin homology (CH) domain containing 4)
- Pik3ap1 (phosphoinositide-3-kinase adaptor protein 1)
- Rnf115 (ring finger protein 115)
- Ywhae (tyrosine 3-monooxygenase/tryptophan 5-monooxygenase activation protein, epsilon polypeptide)
